Organism: Schizosaccharomyces pombe
Source: Gene Ontology annotations
Aspect: biological process
Evidence codes: IBA biological aspect of ancestor; IEA electronic annotation

Genes annotated directly (1):
- brr6 (nuclear envelope protein Brr6/Brl1): involved in, IEA

Genes annotated directly: involved in, IBA (4):
cld1, cqd2, fit1, tlc4

Further genes annotated to more specific terms (3):
- crd1 (cardiolipin synthase/ hydrolase fusion protein Crd1;mitochondrial hydrolase, N-terminal portion of Crd1 fusion protein)
- ltc1 (sterol transfer protein Ltc1)
- orm1 (ORMDL family protein)

GO term: lipid homeostasis
Any process involved in the maintenance of an internal steady state of lipid within an organism or cell.
Identifier: GO:0055088
Parent terms: is a chemical homeostasis
Child terms with annotated genes: phospholipid homeostasis (1); sterol homeostasis (1); intracellular sphingolipid homeostasis (1)
